# gastric lymphoma

Organism: Homo sapiens
Source: Harmonizome dataset DISEASES Text-mining Gene-Disease Association Evidence Scores
Set type: disease
Association: gene-disease associations from automated text-mining of biomedical literature
Measurement: association by text-mining

Genes (57):
PGLS ATP12A ATP4A MALT1 BCL6 BIRC3 ADAP2 CCL14 HAUS3 BCL10 BCL2 PLEKHN1 PCNA DMRT1 TP53 CD5 SMUG1 SCRT1 MON1A PHYH CD7 CYS1 LXN TPP1 MIR203A
CCL17 CD79A B2M MADCAM1 TGFBR2 POU2AF1 CD22 MTDH VIL1 IL31RA IGHV3-9 NOD1 MLH1 NPC2 ICAM3 CCKBR HK2 CXCL8 DAPK1 SLC5A7 GLS ALB MUC6 PTPRC LYZ
MSH2 IRF6 NFAT5 TIA1 CD19 NCAM1 GZMB
